Organism: Homo sapiens
Source: Enrichr library PFOCR Pathways 2023
Set type: genes read from a pathway figure of a published paper
Resource: https://pfocr.wikipathways.org/

Genes (9):
ADO ANGPT1 CRH GRB2 HTRA1 JUN NFATC1 SPP1 UNK

Set: PMC5085687 F5
Study: PMC5085687
